Set: ZNF778 human tf ARCHS4 coexpression
Species: Homo sapiens
Database: Enrichr library ARCHS4 TFs Coexp
Set type: genes whose expression correlates most with the named gene across public RNA-seq samples
Resource: http://amp.pharm.mssm.edu/archs4

Genes (299):
AC007365.4 AC010287.1 AC013404.1 AC073065.3 AC074019.2 AC092106.1 AC110926.4 AC156455.2 ACKR2 ACYP1 ADAMTSL3 ADGRD2 ADM5 AGO3 AL354828.2 ANKRD33 AP006285.1 AP006285.2 AP3B2 AP4S1 ARMC12 ATP5F1E BMS1P11 BMS1P9 BNIP3P28
BNIP3P37 BRPF1 C12orf43 C21orf58 C2orf81 C2orf92 C4orf36 CA5A CACFD1 CCDC30 CCNB3P1 CCT6B CELF5 CENPF CENPV CEP126 CFAP97D1 CHRNA5 CHRNA7 CIBAR1 CIBAR1P2 CLSPN CNKSR3 COX17P1 CTA-276O3.4
CTB-50L17.2 CTD-2086L14.1 CTD-2521M24.4 DDX52 DET1 DHODH DHRS7B DNAAF4 DPYSL4 DPYSL5 DRAXIN DYNC2I1 DZANK1 EEF1A1P41 EFCAB11 EIF1P5 EMX2 FAAP24 FAM171A2 FAM221B FBXL18 FBXO24 FBXO48 FGD5P1 FLJ42102
FRMPD3 FZD3 GAL3ST4 GDPD1 GEMIN6 GHRH GJD2 GMPSP1 GNAS GNAZ GNG4 GNRHR2 GOLGA2P7 GOLGA8UP GRK7 GSTT4 GTF2IP7 GTF2IRD2 HAUS2 HCAR1 HERC2P5 HERC2P8 HMGB1P45 HMGB1P8 HMMR
HNRNPA1P40 HNRNPA1P54 HSP90AB7P HSPE1P10 HTR3B HYAL4 IFT22 INA INSM1 IRX2-DT JPT1 KB-1090H4.2 KB-1980E6.2 KCNG4 KIF21A KIF5C KIN KRTAP9-6 LINGO1 LLNLF-187D8.1 LLPH LRRC37A LSM3P3 LTO1 MAP1B
MAP6 MAPDA MCF2L2 MDS2 MED11 MED9 METTL2B MGAT4C MGC2752 MINAR2 MMAB MORN3 MRPS23 MTND1P10 MTND4LP1 MYO3B MZT2B NANOS1 NAV1 NDC80 NDUFV3 NICOL1 NIM1K NME7 NOC2LP1
NOVA1 NPFFR1 NUGGC NYAP2 OAZ3 OLA1P3 OR7A19P OR7E94P ORC4 OTUD6A PAAF1 PCDHA10 PCDHA4 PCDHB1 PCDHB9 PCDHGA6 PCGF2 PDE4C PDP2 PECR PGBD4 PGM5P2 PI4KAP1 PKD1L2 PLA2G3
PLAG1 POU3F2 PPP5D1P PRP4K PRR23C PRSS27 PSPN PTGES3L RILPL1 RNFT2 RP1-128O3.6 RP1-34L19.1 RP11-111M22.2 RP11-112N19.1 RP11-15G8.1 RP11-213G2.3 RP11-216N21.2 RP11-231P20.2 RP11-24B13.2 RP11-302F12.1 RP11-306I1.1 RP11-329N22.2 RP11-339B9.1 RP11-354K4.1 RP11-366M4.17
RP11-377K22.2 RP11-383G10.3 RP11-384C12.1 RP11-397E7.1 RP11-586D19.1 RP11-77H9.1 RP11-7F18.1 RP11-83J16.3 RP13-926M18.1 RP3-393E18.1 RP4-535B20.2 RP5-1198O20.5 RP5-878I13.1 RP6-159A1.2 RPAIN RPL13AP2 RPL13P RPL17P1 RPL17P22 RPL17P25 RPL21P107 RPL21P13 RPL37P6 RPL38P1 RPRML
RPS2P48 RPSAP66 RSKR RSRC2 SAXO1 SCAND2P SCLY SEMA5B SHOX SHROOM2 SIX3 SLC25A16 SLC35E3 SLC9A4 SLCO5A1 SLITRK5 SOX2 SPACA6 SPC25 SPDYE3 SPINK9 SPIRE2 SREK1 SRGAP1 SRGAP3
SRPK2P1 TAS2R4 TBC1D24 TCTN2 TERB1 TIMM8B TLCD2 TMEM105 TMEM126A TMEM169 TMEM200C TMEM266 TRIM46 TRIM72 TRPM7 TSLIG3C TTC7B TUBGCP4 USP49 USP8 USP9YP3 UTP3 VPS37D XKR9 XPNPEP3
ZBTB8A ZBTB8B ZC3H8 ZFHX2 ZFR2 ZFTA ZNF26 ZNF283 ZNF302 ZNF382 ZNF431 ZNF445 ZNF507 ZNF556 ZNF605 ZNF665 ZNF674 ZNF716 ZNF766 ZNF793 ZNF8 ZNF844 ZNF850 ZNF891
